# branchiootic syndrome 1

Organism: Danio rerio
Source: Alliance of Genome Resources disease annotations
Evidence codes: IEA electronic annotation

A branchiootic syndrome that has material basis in heterozygous mutation in the EYA1 gene on chromosome 8q13.

Associated genes (1):
- eya1 (EYA transcriptional coactivator and phosphatase 1): implicated via orthology, IEA based on EYA1 (Hsa)

Identifier: DOID:0061209
Synonyms: BOS1; BO syndrome 1
Parent terms: is a autosomal dominant disease; is a branchiootic syndrome
